Disease: nevoid basal cell carcinoma syndrome
Species: Drosophila melanogaster
Database: Alliance of Genome Resources disease annotations
Description: A syndrome characterized by multiple early-onset basal cell carcinoma, multiple jaw keratocysts and skeletal abnormalities.
Identifier: DOID:2512
Synonyms: basal cell nevus syndrome; BCNS; fifth phacomatoses; fifth phacomatosis; Gorlin-Goltz syndrome; Gorlin syndrome
Parent terms: is a bone development disease; is a syndrome; is a Odontogenic Cysts; is a Multiple Abnormalities; is a Multiple Basal Cell Carcinoma
Child terms with annotated genes: nevoid basal cell carcinoma syndrome 1 (1); nevoid basal cell carcinoma syndrome 2 (1)
Evidence codes: IEA electronic annotation

Associated genes (5):
- ptc (patched): implicated via orthology, IEA based on PTCH1 (Hsa), Ptch1 (Mmu) | marker via orthology, IEA based on PTCH1 (Hsa)
- smo (smoothened): marker via orthology, IEA based on SMO (Hsa)
- hh (hedgehog): implicated via orthology, IEA based on Shh (Mmu)
- Su(fu) (Suppressor of fused): implicated via orthology, IEA based on Sufu (Mmu)
- ci (cubitus interruptus): marker via orthology, IEA based on GLI1 (Hsa)
